Organism: Drosophila melanogaster
Source: Alliance of Genome Resources disease annotations
Evidence codes: IEA electronic annotation

Associated genes (1):
- arm (armadillo): implicated via orthology, IEA based on CTNNB1 (Hsa)

Disease: pilomatrixoma
A tumor composed of cells resembling those of the hair matrix, which undergo 'mummification' and may calcify. It is a relatively uncommon tumor, which may occur at any age from infancy. The majority of patients are under 20, and females are affected more than males. The lesion is usually a solitary deep dermal or subcutaneous tumor 3-30 mm in diameter, situated in the head, neck, or upper extremity. (From Rook et al., Textbook of Dermatology, 4th ed, p2401)
Identifier: DOID:5374
Synonyms: benign pilomatricoma; benign pilomatrixoma; Calcifying Epithelioma of Malherbe; Epithelioma Calcificans Of Malherbe; Malherbe calcifying epithelioma; pilomatricoma
Parent terms: is a hair follicle neoplasm; is a Basal Cell Neoplasms
